Organism: Homo sapiens
Source: Alliance of Genome Resources disease annotations
Evidence codes: IEA electronic annotation; IEP expression pattern

Associated genes (8):
- CDK9 (cyclin dependent kinase 9): implicated via orthology, IEA based on SGV1 (Sce)
- LETMD1 (LETM1 domain containing 1): marker, IEP PMID:12879013
- JUNB (JunB proto-oncogene, AP-1 transcription factor subunit): marker via orthology, IEA based on Junb (Rno)
- JUND (JunD proto-oncogene, AP-1 transcription factor subunit): marker via orthology, IEA based on Jund (Rno)
- FOSL1 (FOS like 1, AP-1 transcription factor subunit): marker via orthology, IEA based on Fosl1 (Rno)
- JUN (Jun proto-oncogene, AP-1 transcription factor subunit): marker via orthology, IEA based on Jun (Rno)
- MCPH1 (microcephalin 1): marker, IEP PMID:25197360
- FOSL2 (FOS like 2, AP-1 transcription factor subunit): marker via orthology, IEA based on Fosl2 (Rno)

Further genes annotated to more specific terms (224):
ABCB1, ABCG2, ACKR3, ADGRB1, AFP, AGER, AGTR1, AGTR2, AKT1, AKT3, ALOX12, AMACR, ANG, ANGPT1, ANXA1, ANXA2, ANXA2P2, APC, ARNT, ATP5MC2, ATP5PB, ATP5PO, AURKA, BAD, BAK1,
BAX, BCL2, BCL2L1, BIK, BIRC2, BIRC3, BIRC5, BMP4, BMP6, BMP7, BSG, BTG2, C4A, C4B, CA9, CAD, CASP3, CAV1, CCNB1, CCND1, CCND3, CCNE1, CD44, CD46, CDC14B,
CDH1, CDK2, CDK4, CDKN1B, CDKN2A, CDKN2B, COMT, CRP, CSF1R, CTLA4, CTNNA1, CTNNB1, CXCL12, CXCR1, CXCR4, CYP1A1, DDR1, DLL4, EGFR, EGLN1, EGLN2, EGLN3, ENG, EP300, EPAS1,
ERBB2, ERBB4, F2, FAS, FGF2, FGFR1, FHIT, FLCN, FLT1, FN1, FRS2, FTO, GATA1, GATA2, GHRH, GSR, GSTM1, GSTP1, GSTT1, HAVCR1, HAVCR2, HIF1A, HLA-DRB1, HNF1A, HNF1B,
HOXB13, IGF1R, IGFBP3, IGFBP7, IL1RN, IL2, IL4R, INSR, ISCU, JUP, KANK1, KAT8, KCNH1, KDM4C, KDM6A, KDM6B, KIT, KLK6, KRAS, LEP, LNPEP, LTF, MANF, MAP2K1, MAP3K8,
MAPK1, MET, MGP, MIR210, MIR31, MLH1, MMP1, MMP12, MMP2, MMP3, MMP9, MOK, MSH2, MTHFR, MTOR, MUC1, MYC, NF2, NME1, NNMT, NR3C1, NRP1, OGG1, PAK1, PAK4,
PAK6, PBRM1, PCNA, PDCD1, PDGFB, PDGFRA, PDGFRB, PDPN, PFAS, PGF, PIK3R1, PLAU, PLD2, PMEPA1, PML, PPAT, PPBP, PRCC, PSMB9, PTEN, PTGS1, PTGS2, RASSF1, RB1, RELA,
RNF139, SETD2, SFRP1, SKP2, SLC49A4, SMAD2, SMAD4, SMARCB1, SMARCC1, SPARC, SPINK1, SRSF1, SRSF2, SRSF4, SRSF5, SRSF6, SRSF7, ST14, STAT3, TERC, TERT, TFE3, TFRC, TGFB1, THRA,
THRB, TIMP1, TIMP2, TIMP3, TIMP4, TLR9, TNF, TNFRSF10A, TNFRSF1A, TNFRSF1B, TP53, TP73, TSC2, TXNIP, TYMP, VEGFA, VEGFC, VHL, VHLL, VWF, WIF1, WNT11, XIAP, XRCC1

Disease: renal carcinoma
A kidney cancer that derives from the lining of the proximal convoluted tubule (the very small tubes in the kidney that filter the blood and remove waste products).
Identifier: DOID:4451
Synonyms: carcinoma of kidney; kidney carcinoma
Parent terms: is a kidney cancer; is a carcinoma
Child terms with annotated genes: renal cell carcinoma (225)
